# spermatogenic failure 57

Organism: Mus musculus
Source: Alliance of Genome Resources disease annotations
Evidence codes: IEA electronic annotation

A spermatogenic failure characterized by male infertility due to error-prone meiosis of germ cells and spermatogenic arrest at the late pachytene stage that has material basis in homozygous or compound heterozygous mutation in the PNLDC1 gene on chromosome 6q25.3.

Associated genes (1):
- Pnldc1 (poly(A)-specific ribonuclease (PARN)-like domain containing 1): implicated via orthology, IEA based on PNLDC1 (Hsa)

Identifier: DOID:0112338
Synonyms: SPGF57
Parent terms: is a autosomal recessive disease; is a spermatogenic failure
